pyridoxamine 5'-phosphate oxidase deficiency
Caenorhabditis elegans, Alliance of Genome Resources disease annotations

A vitamin metabolic disorder characterized by vitamin B6 deficienc resulting in neonatal-onset of severe seizures that can be controlled with pyridoxal 5'-phosphate treatment that has material basis in homozygous or compound heterozygous mutation in PNPO on 17q21.32.

Identifier: DOID:0111329
Synonyms: PNPOD; PNPO deficiency; PNPO-Related Neonatal Epileptic Encephalopathy; Pyridoxal 5'-Phosphate-Dependent Epilepsy; pyridoxal phosphate-dependent seizures; pyridoxal phosphate-responsive seizures
Parent terms: is a vitamin metabolic disorder; is a epilepsy; is a Brain Hypoxia-Ischemia; is a Metabolic Brain Diseases
Evidence codes: IEA electronic annotation

Associated genes (1):
- F57B9.1 (Putative pyridoxamine 5'-phosphate oxidase): implicated via orthology, IEA based on PNPO (Hsa), pnpo (Dre), sgll (Dme)
